negative regulation of nuclear-transcribed mRNA catabolic process, deadenylation-dependent decay
Sus scrofa, Gene Ontology annotations

Any process that stops, prevents or reduces the frequency, rate or extent of nuclear-transcribed mRNA catabolic process, deadenylation-dependent decay.

Identifier: GO:1900152
Synonyms: down regulation of deadenylation-dependent mRNA decay; down regulation of mRNA breakdown, deadenylation-dependent decay; down regulation of mRNA catabolic process, deadenylation-dependent; down regulation of mRNA catabolic process, deadenylylation-dependent; down regulation of mRNA catabolism, deadenylation-dependent; down regulation of mRNA catabolism, deadenylylation-dependent
Parent terms: is a regulation of nuclear-transcribed mRNA catabolic process, deadenylation-dependent decay; is a negative regulation of mRNA catabolic process
Regulates: negatively regulates nuclear-transcribed mRNA catabolic process, deadenylation-dependent decay
Child terms with annotated genes: negative regulation of nuclear-transcribed mRNA poly(A) tail shortening (2)
Aspect: biological process
Evidence codes: IEA electronic annotation

Genes annotated directly: involved in, IEA (8):
- CSDE1 (cold shock domain containing E1)
- DHX9 (DExH-box helicase 9)
- HNRNPD (heterogeneous nuclear ribonucleoprotein D)
- IGF2BP1 (insulin like growth factor 2 mRNA binding protein 1)
- LOC102165761 (heterogeneous nuclear ribonucleoprotein U)
- PABPC1 (poly(A) binding protein cytoplasmic 1)
- PAIP1 (poly(A) binding protein interacting protein 1)
- YBX1 (Y-box binding protein 1)

Further genes annotated to more specific terms (2):
TENT4A, TENT4B
